Organism: Homo sapiens
Source: ChEA3 tissue library, skin
Content: genes co-expressed with the factor in samples of this tissue

Co-expressed genes (300):
INGX, AL354828.2, RP11-515E23.1, RSPH10B2, LDHBP1, RP13-198D9.4, AC092933.4, CABP4, SMIM31, RP11-820K3.3, RP5-961K14.2, RHBG, MAST1, E2F3P2, EPHA10, CATSPERG, LRRD1, FLJ42102, SULT1C4, RP4-701O16.5, IL40, SWSAP1, RP11-492D6.3, Z97634.3, ERN2,
SLC22A9, GFI1B, RP11-551L14.4, OLA1P2, FBXO43, LRMDA, LRRC37A7P, MOG, RP11-570L14.1, CCDC159, TMEM236, APIP, CTD-2521M24.4, PMCHL2, TTLL2, AOC4P, SLC30A2, ATP1A4, MROH7-TTC4, LINC03042, TBC1D30, BNIP3P28, CH17-60O17.11, IGHVII-44-2D, CD22,
BCL2L14, FCRL2, RP11-346I3.2, IGHVII-20-3, MRPS17P1, TMEM210, ELOCP33, RSPH10B, LRRC10, ADAM29, ATP5F1EP2, STKLD1, ANKS1B, FRMPD3, AC016712.1, TMEM105, AL645728.1, PDZD7, ZNF969P, DYDC1, GAPDHP66, HAMP, RBM22P2, RP11-229P13.2, AC004953.1,
APOBEC3D, HSCB, ARIH2OS, AC069542.1, GUSBP3, CLEC4M, ZNF843, AC007347.1, RP1L1, MINAR2, RP11-124D2.7, TMEM266, HMGB1P39, ATAD3C, MAP4K1, TMEM145, SLC26A8, AGBL1, AC110926.4, IFI27L2, AC005086.2, AC019109.1, HMGN2P4, AC111200.2, RP11-244E17.1,
NSRP1, SCIMP, SLC12A3, KCTD19, RP11-333E13.4, BEND2, RP11-270M14.1, ABHD1, AL353898.1, AC012493.1, ZNF620, SLC19A4P, DIRAS2, WFDC8, C16orf95, AC129778.2, ZNF567, CYP1A2, ACTG1P9, C5AR1, PDE6B, RP11-288E14.2, RP11-58E21.1, CTC-454I21.3, ZNF114,
STMND1, GP2, NLRP12, SULT2A1, IARS2P1, SLAMF6, AL049794.1, SPIB, CEACAM22P, AL691477.1, XKR5, SLC52A1, TBXA2R, FRRS1L, ADGRD2, AC073072.1, MKRN3, ZNF835, CCDC198, RPS6P20, FAM9B, TRIM73, ODCP, TTC16, ZRSR2,
AMD1P4, NIM1K, FN3K, CFAP74, HSP90AB2P, CDH17, PANO1, CTB-167G5.6, ITGA2B, SLC28A2, CLEC3A, DNAJC22, C10orf143, IZUMO2, VSIG1, ANKRD62, YWHAQP5, RP11-347C12.3, SIGLEC11, SLC14A2, RP11-809N15.3, TMEM213, PRMT8, TASL, CCDC200,
PSPN, CTC-281F24.3, AC073657.1, MYT1L, AKR1D1, CELA2A, KCNG4, AAMDC, WDR97, CATIP, ZNF283, FER1L4, CTB-159G17.3, OR6K1P, ZNF157, SVOP, CFHR1, PCDHB11, SIM2, CYP3A43, AC156455.2, RBFOX3, HRG, CTRC, TPTE2P2,
TCF23, COL20A1, KCNK3, MIXL1, CMB9-22P13.1, TAF1L, ZIM3, AC093826.1, ACSL6, SLC5A5, IL10, C1orf167, MTCO1P25, IGHVII-30-43, NYAP2, DACT3, MARCKSL1P2, ATP6V0D2, CFAP97D1, MYL10, RP11-566K19.12, CH17-184J24.1, AL365202.1, KCNA7, MTND1P10,
PLA2G2C, KRTAP9-6, FTLP6, MKRN9P, RP11-99A14.1, SHC1P2, PRSS40A, ABCA17P, MEFV, TRPM8, TMEM191C, SRR, HCAR1, CTD-2666L21.3, AGMAT, SEPTIN10P1, LILRA2, RP11-339B9.1, PRR19, AKAP7, LRRC36, RP11-597G23.1, FBXL18, SHH, MDS2,
FAM177A1, TEN1-CDK3, CASP16P, DNAAF6, ZNF716, CCNB3P1, ZNF713, NMUR1, IFT25, C5AR2, ZNF556, RP11-791G16.2, MSANTD1, SPATA31A7, RP11-624J6.2, DNAJC5B, FAM227A, RP3-347M6.2, HSD11B1L, POLN, SLC36A2, RP3-499B10.3, SAXO5, NAP1L6P, PABIR3,
CTC-539A10.7, FLT3LG, RP13-130D24.1, VENTXP4, AP006285.1, AP006285.2, FFAR4, SNTG1, IYD, RP11-248J23.5, SRARP, RP11-76H14.5, AC005042.1, AC006499.9, AC008622.1, AC009121.1, AC011380.1, AC012363.1, AC016734.1, AC018902.1, AC022210.1, AC026449.1, AC055866.1, AC063956.1, AC063956.2

Transcription factor: DMBX1 (diencephalon/mesencephalon homeobox 1)
